Oxidative Stress Mus musculus WP412
Mus musculus, Enrichr library WikiPathways 2016

Set type: genes taking part in a curated pathway
Resource: http://www.wikipathways.org/index.php/Download_Pathways

Genes (26):
- Mapk10 (mitogen-activated protein kinase 10)
- Maoa (monoamine oxidase A)
- Gclc (glutamate-cysteine ligase, catalytic subunit)
- Txnrd1 (thioredoxin reductase 1)
- Gsr (glutathione reductase)
- Hmox1 (heme oxygenase 1)
- Gpx1 (glutathione peroxidase 1)
- Mapk14 (mitogen-activated protein kinase 14)
- Nfkb1 (nuclear factor of kappa light polypeptide gene enhancer in B cells 1, p105)
- Mgst1 (microsomal glutathione S-transferase 1)
- Nqo1 (NAD(P)H dehydrogenase, quinone 1)
- Fos (Fos proto-oncogene, AP-1 transcription factor subunit)
- Cyp1a1 (cytochrome P450, family 1, subfamily a, polypeptide 1)
- Sod3 (superoxide dismutase 3, extracellular)
- Gabpb1 (GA repeat binding protein, beta 1)
- Gpx3 (glutathione peroxidase 3)
- Sod2 (superoxide dismutase 2, mitochondrial)
- Junb (jun B proto-oncogene, AP-1 transcription factor subunit)
- Cat (catalase)
- Nfix (nuclear factor I/X)
- Sod1 (superoxide dismutase 1, soluble)
- Txn2 (thioredoxin 2)
- Cyba (cytochrome b-245, alpha polypeptide)
- Ugt1a1 (UDP glucuronosyltransferase 1 family, polypeptide A1)
- Txnrd2 (thioredoxin reductase 2)
- Sp1 (trans-acting transcription factor 1)
